Relations of Homo sapiens ENTPD5 in curated interaction databases, through Pathway Commons

ENTPD5 interacts with BCHE (IntAct/BioGRID) [PMID 28514442, 33961781]; CEACAM8 (BioGRID) [PMID 33961781]; FBXO6 (IntAct/BioGRID) [PMID 26186194, 28514442, 33961781]; H2BC21 (IntAct/BioGRID) [PMID 30021884]; HSPD1 (IntAct/BioGRID) [PMID 30021884]; HTT (IntAct) [PMID 32814053]; IDS (BioGRID) [PMID 26186194, 33961781]; LYZL2 (IntAct/BioGRID) [PMID 28514442, 33961781]; METTL2B (BioGRID) [PMID 35831314]; MXI1 (IntAct/BioGRID) [PMID 25416956]; PDGFRA (BioGRID) [PMID 33961781]; PRKCA (HPRD) [PMID 19117992]; RASAL2 (BioGRID) [PMID 35831314]; SCGB2A2 (BioGRID) [PMID 33961781]; ZRANB1 (BioGRID) [PMID 35944360].